Disease: Eosinophilia-Myalgia Syndrome
Species: Homo sapiens
Database: DisGeNET, all sources
UMLS: C0085179
Class: Disease or Syndrome

Score 0.3 or more (2):
HLA-DQA1, HLA-DRB1

Score below 0.1, mostly text-mined (8):
- COL1A1 (collagen type I alpha 1 chain)
- CAT (catalase)
- CYP2B6 (cytochrome P450 family 2 subfamily B member 6)
- CYP2D6 (cytochrome P450 family 2 subfamily D member 6 (gene/pseudogene))
- FN1 (fibronectin 1)
- IFNG (interferon gamma)
- TGFB1 (transforming growth factor beta 1)
- RBM45 (RNA binding motif protein 45)
